cellular response to nitrogen starvation
Saccharomyces cerevisiae S288C, Gene Ontology annotations

Any process that results in a change in state or activity of a cell (in terms of movement, secretion, enzyme production, gene expression, etc.) as a result of deprivation of nitrogen.

Identifier: GO:0006995
Parent terms: is a cellular response to starvation; is a cellular response to nitrogen levels
Aspect: biological process
Evidence codes: IBA biological aspect of ancestor; IDA direct assay; IEA electronic annotation; IEP expression pattern; IGI genetic interaction; IMP mutant phenotype

Genes annotated directly (47):
- AMS1 (alpha-mannosidase): involved in, IMP PMID:26947009
- ARL1 (Arf family GTPase ARL1): involved in, IMP PMID:27462928
- ASP3-1 (asparaginase ASP3-1): involved in, IDA PMID:3042786
- ASP3-2 (asparaginase ASP3-2): involved in, IDA PMID:3042786
- ASP3-3 (asparaginase ASP3-3): involved in, IDA PMID:3042786
- ASP3-4 (asparaginase ASP3-4): involved in, IDA PMID:3042786
- ATG1 (serine/threonine protein kinase ATG1): involved in, IDA PMID:18725539; IMP PMID:33536246
- ATG11 (autophagy protein ATG11): involved in, IDA PMID:18725539; IDA PMID:26774783
- ATG13 (serine/threonine protein kinase regulatory subunit ATG13): involved in, IMP PMID:18725539
- ATG17 (protein kinase regulatory subunit ATG17): involved in, IDA PMID:18725539; IDA PMID:26774783
- ATG29 (Atg29p): involved in, IDA PMID:18725539; IDA PMID:26774783
- ATG39 (Atg39p): involved in, IGI with ATG40 PMID:26040717; IMP PMID:26040717
- ATG40 (Atg40p): involved in, IGI with ATG39 PMID:26040717; IMP PMID:26040717
- ATG41 (Atg41p): involved in, IMP PMID:26565778
- ATG42 (carboxypeptidase C): involved in, IGI with PRC1 PMID:29514932; IEA
- ATG45 (Atg45p): involved in, IMP PMID:38832010
- BCY1 (cAMP-dependent protein kinase regulatory subunit BCY1): involved in, IMP PMID:26947009
- BET3 (TRAPP complex core subunit BET3): involved in, IGI with YPT1 PMID:25581738; IMP PMID:25581738
- CCL1 (TFIIH complex kinase subunit CCL1): involved in, IMP PMID:26567215
- CUE5 (ubiquitin-binding protein CUE5): involved in, IMP PMID:25042851
- DHH1 (DExD/H-box ATP-dependent RNA helicase DHH1): involved in, IMP PMID:30973873
- GTR1 (Rag GTPase GTR1): involved in, IGI with GTR2 PMID:25046117; IMP PMID:25046117
- GTR2 (Gtr2p): involved in, IGI with GTR1 PMID:25046117
- IML1 (GTPase-activating protein IML1): involved in, IMP PMID:25046117
- KIN28 (TFIIH complex serine/threonine-protein kinase subunit KIN28): involved in, IMP PMID:26567215
- MIP1 (DNA-directed DNA polymerase gamma MIP1): involved in, IMP PMID:29519802
- MSN2 (stress-responsive transcriptional activator MSN2): involved in, IGI with MSN4 PMID:26947009
- MSN4 (stress-responsive transcriptional activator MSN4): involved in, IGI with MSN2 PMID:26947009
- NPR2 (nitrogen permease regulating protein NPR2): involved in, IGI with GTR2 PMID:25046117; IGI with GTR1 PMID:25046117; IMP PMID:25046117
- NPR3 (Npr3p): involved in, IGI with GTR2 PMID:25046117; IGI with GTR1 PMID:25046117; IMP PMID:25046117
- NRS1 (Nrs1p): involved in, IDA PMID:35239649; IEP PMID:35239649; IMP PMID:35239649
- PIK1 (1-phosphatidylinositol 4-kinase): involved in, IMP PMID:32726584
- PRC1 (carboxypeptidase C PRC1): involved in, IGI with ATG42 PMID:29514932; IMP PMID:29514932; IEA
- RIM15 (protein kinase RIM15): involved in, IGI with RPH1 PMID:25660547; IMP PMID:25660547
- RPD3 (histone deacetylase RPD3): involved in, IMP PMID:24881874
- RTS3 (Rts3p): involved in, IDA PMID:41748572
- STT4 (1-phosphatidylinositol 4-kinase STT4): involved in, IMP PMID:32726584
- TAG1 (Tag1p): involved in, IMP PMID:33536246
- TOR1 (phosphatidylinositol kinase-related protein kinase TOR1): involved in, IGI with TOR2 PMID:9461583; IEA
- TOR2 (phosphatidylinositol kinase-related protein kinase TOR2): involved in, IGI with TOR1 PMID:9461583; IEA
- TPS2 (trehalose-phosphatase TPS2): involved in, IMP PMID:32240040
- UME6 (DNA-binding transcriptional regulator UME6): involved in, IMP PMID:24881874
- VPS27 (ESCRT-0 subunit protein VPS27): involved in, IMP PMID:32726584
- XBP1 (Xbp1p): involved in, IMP PMID:11340165
- XRN1 (chromatin-binding exonuclease XRN1): involved in, IMP PMID:29465287
- YPT6 (Rab family GTPase YPT6): involved in, IMP PMID:27462928
- YVH1 (tyrosine protein phosphatase YVH1): involved in, IMP PMID:26125457

Genes annotated directly: involved in, IBA (4):
- ATG5 (Atg5p)
- ATG7 (Atg7p)
- VPS30 (beclin 1)
- ATG8 (ubiquitin-like protein ATG8)
